# calcium-activated potassium channel activity

Organism: Homo sapiens
Source: Harmonizome dataset GO Molecular Function Annotations 2015
Set type: molecular function

Catalysis of the calcium concentration-regulatable energy-independent passage of potassium ions across a lipid bilayer down a concentration gradient. (Gene Ontology, GO_0015269)

Genes (17):
- CCT8L2 (chaperonin containing TCP1 subunit 8 like 2)
- HPN (hepsin)
- KCNK18 (potassium two pore domain channel subfamily K member 18)
- KCNMA1 (potassium calcium-activated channel subfamily M alpha 1)
- KCNMB1 (potassium calcium-activated channel subfamily M regulatory beta subunit 1)
- KCNMB2 (potassium calcium-activated channel subfamily M regulatory beta subunit 2)
- KCNMB3 (potassium calcium-activated channel subfamily M regulatory beta subunit 3)
- KCNMB4 (potassium calcium-activated channel subfamily M regulatory beta subunit 4)
- KCNN1 (potassium calcium-activated channel subfamily N member 1)
- KCNN2 (potassium calcium-activated channel subfamily N member 2)
- KCNN3 (potassium calcium-activated channel subfamily N member 3)
- KCNN4 (potassium calcium-activated channel subfamily N member 4)
- KCNT1 (potassium sodium-activated channel subfamily T member 1)
- KCNT2 (potassium sodium-activated channel subfamily T member 2)
- KCNU1 (potassium calcium-activated channel subfamily U member 1)
- MTMR6 (myotubularin related protein 6)
- PKD2L1 (polycystin 2 like 1, transient receptor potential cation channel)

Link: http://amigo.geneontology.org/amigo/term/GO:0015269
